# carboxylic acid catabolic process

Organism: Homo sapiens
Source: Harmonizome dataset GO Biological Process Annotations 2025
Set type: biological process
Association: gene-biological process associations from curated gene annotations
Measurement: association by literature curation

The chemical reactions and pathways resulting in the breakdown of carboxylic acids, any organic acid containing one or more carboxyl (-COOH) groups. (Gene Ontology, GO_0046395)

Genes (26):
- BCKDHB (branched chain keto acid dehydrogenase E1 subunit beta)
- IVD (isovaleryl-CoA dehydrogenase)
- ECHS1 (enoyl-CoA hydratase, short chain 1)
- MCCC1 (methylcrotonyl-CoA carboxylase subunit 1)
- LDHD (lactate dehydrogenase D)
- MPST (mercaptopyruvate sulfurtransferase)
- PON1 (paraoxonase 1)
- RENBP (renin binding protein)
- ACOT4 (acyl-CoA thioesterase 4)
- PPM1K (protein phosphatase, Mg2+/Mn2+ dependent 1K)
- NPL (N-acetylneuraminate pyruvate lyase)
- DBT (dihydrolipoamide branched chain transacylase E2)
- PON3 (paraoxonase 3)
- FMO1 (flavin containing dimethylaniline monoxygenase 1)
- MCCC2 (methylcrotonyl-CoA carboxylase subunit 2)
- BCKDK (branched chain keto acid dehydrogenase kinase)
- ACOT8 (acyl-CoA thioesterase 8)
- HIBCH (3-hydroxyisobutyryl-CoA hydrolase)
- GNPDA1 (glucosamine-6-phosphate deaminase 1)
- GNPDA2 (glucosamine-6-phosphate deaminase 2)
- AMDHD2 (amidohydrolase domain containing 2)
- SLC25A44 (solute carrier family 25 member 44)
- TSTD1 (thiosulfate sulfurtransferase like domain containing 1)
- BCKDHA (branched chain keto acid dehydrogenase E1 subunit alpha)
- NAGK (N-acetylglucosamine kinase)
- ALDH6A1 (aldehyde dehydrogenase 6 family member A1)

Link: http://amigo.geneontology.org/amigo/term/GO:0046395
